Gene list: caf
Species: Homo sapiens
Database: Harmonizome dataset GeneRIF Biological Term Annotations
Set type: biological term
Association: gene-biological term associations from literature-supported statements describing functions of genes
Measurement: association by literature curation

Genes (14):
- CCL2 (C-C motif chemokine ligand 2)
- DEFA1 (defensin alpha 1)
- DLK1 (delta like non-canonical Notch ligand 1)
- FOXF1 (forkhead box F1)
- HSF1 (heat shock transcription factor 1)
- HSPA5 (heat shock protein family A (Hsp70) member 5)
- HTR4 (5-hydroxytryptamine receptor 4)
- LGALS1 (galectin 1)
- NEWENTRY
- RYR2 (ryanodine receptor 2)
- SCUBE1 (signal peptide, CUB domain and EGF like domain containing 1)
- SLC8A1 (solute carrier family 8 member A1)
- SNAI1 (snail family transcriptional repressor 1)
- TP53 (tumor protein p53)
